Organism: Homo sapiens
Source: ChEA3, GTEx co-expression library
Content: the 300 genes whose expression follows the factor's most closely across GTEx samples

Co-expressed genes (300):
ZNF197, RBM41, THAP6, RIF1, TPP2, CEP350, LTN1, DHX36, ERCC4, UBE3A, RCOR3, ZBTB44, OTUD4, ICE1, ESCO1, GCFC2, ZKSCAN2, NAA35, MTREX, MGA, THAP9, POLK, MTNAP1, MED13, KRIT1,
ZSCAN29, TASOR2, KTN1, CSDE1, MCM3AP, ZNF644, HCFC2, CAPN7, SMAD4, DNAJC24, ZNF280C, KLHL11, CEBPZ, TSTD2, SETD2, USP34, EDRF1, CASP8AP2, TUT4, SNX13, SHPRH, BLTP3A, USP25, DNAJC21, CSPP1,
KANSL2, PCGF6, UPF2, ZBTB26, RMP64, ZNF502, FXR1, DNAJC2, ANKAR, CUL5, ERCC6L2, ZNF32-AS2, ZCCHC4, THRAP3, ZSCAN12, PCM1, FOXJ3, KANSL3, U2SURP, FAN1, MTPAP, SIRT1, PYGO1, ZNF614, MTX3,
NAA30, ZNF573, MCPH1, KRR1, HECTD1, RBM27, ZRANB3, PSME4, TXNRD3, TRMT5, IFT74, C10orf88, PIBF1, RRN3, ZSCAN21, NUP88, TBP, ZNF790, KLHL27, USP16, CUL4A, ECPAS, ZNF354C, BIRC6, TBCCD1,
BOD1, CCDC66, SMG1, TEX10, PMS1, ABRAXAS1, TTC21B, MLH3, ZNF599, ANKRD28, GCN1, MYO9A, SDAD1, C19orf44, ADNP, MTR, SCAF8, YLPM1, GIGYF2, ZNF596, ZNF527, KLHL20, RTTN, ZNF891, NUFIP1,
USO1, UBFD1, RBBP6, NUP160, NEU3, PPP6R3, FANCM, ANKRD26, ZNF181, ZCWPW2, PRKAR2A, CUL1, TPR, KMT2C, ZNF778, MALINC1, RRP15, ZNF879, NBR1, CDNF, LSM14A, SMC3, CLOCK, ZNF175, CEP85L,
TLK2, THUMPD3, TRIP11, RAD50, DIS3, UBR1, SCAF11, FYTTD1, PRPF8, MTOR, IFT54, RERE, USP24, NFATC3, GOLGA4, TAF4, IFT70A, DHX29, ZKSCAN8P1, HUWE1, IPO5, YTHDC2, GTF3C3, CNOT4, ESF1,
SLC25A46, RNF214, TMF1, TSR1, SENP8, NEDD1, HSF2, ALKBH8, CLTCL1, MAP4K3, ZNF70, PRPF40B, TTF1, DCAF5, METTL14, ZC3H12C, MDC1, DDX46, ASH1L, PDPR, USP1, CUL2, TRIP12, NAE1, PHF20,
KPNA3, ATP6V0C, ZNF555, UBR5, NEK9, ANKRD13D, NAA25, FAM222B, GNB2, ZNF570, TRMT1L, DYRK1A, SP4, USP19, POLR2D, CARF, FAM227B, USP9X, BDP1, TSLIG3C, CEP295, WAPL, PPP3CC, POPDC1-AS1, ZNF567,
TRMT13, PHF3, HSPA14, CHERP, ZNF496, GABPA, ZNF565, ZNF594, NUP133, MAST2, UTP20, ZNF322, LINC02175, EP400, ZNF383, PPIG, VEZT, POLR1B, ZNF420, SETD1A, OTUD6B, ZKSCAN8, HELZ, UACA, NFX1,
LIPT1, SECISBP2, DCAF8, AHCTF1, TNKS, INO80, GPATCH2L, ZFP91, MCM8, KATNA1, LUC7L2, CEP20, COPS2, BBS4, SPRTN, ATOSA, EIF3A, UFL1, NR2C2, UTP4, RPRD2, CDK13, NUP153, SIX4, ATP6AP1,
ZNF569, PHOSPHO2, TIGD7, ZNF17, ASXL2, POLR3E, TMEM202-AS1, RFXAP, POLR2B, GPATCH8, WBP11, E2F6, WDR35, AMFR, CDKL3, KIAA0586, SYNJ2BP, SNHG21, ZMYM4, PYROXD1, EP300, CBX4, ZNF148, LPIN1, LRPPRC

Transcription factor: ZNF507 (zinc finger protein 507)
